Organism: Homo sapiens
Source: Harmonizome dataset GO Biological Process Annotations 2023
Set type: biological process
Association: gene-biological process associations from curated gene annotations
Measurement: association by literature curation

Genes (15):
- NUP35 (nucleoporin 35)
- TMEM170A (transmembrane protein 170A)
- NUP153 (nucleoporin 153)
- NUP107 (nucleoporin 107)
- NUP54 (nucleoporin 54)
- AHCTF1 (AT-hook containing transcription factor 1)
- NUP205 (nucleoporin 205)
- FXR1 (FMR1 autosomal homolog 1)
- NDC1 (NDC1 transmembrane nucleoporin)
- NUP98 (nucleoporin 98 and 96 precursor)
- NUP133 (nucleoporin 133)
- NUP93 (nucleoporin 93)
- TPR (translocated promoter region, nuclear basket protein)
- RTN4 (reticulon 4)
- SEH1L (SEH1 like nucleoporin)

Gene list: nuclear pore organization
A process that is carried out at the cellular level which results in the assembly, arrangement of constituent parts, or disassembly of the nuclear pore. (Gene Ontology, GO_0006999)
Link: http://amigo.geneontology.org/amigo/term/GO_0006999
